Organism: Homo sapiens
Source: Enrichr library Elsevier Pathway Collection
Set type: genes taking part in a curated pathway
Resource: http://www.transgene.ru/disease-pathways/

Genes (22):
EGR1, FASLG, MAPKAPK2, ATP2A2, BID, SOD2, SRF, PLCG1, NFKBIA, PDPK1, SMPD2, RYR2, FAS, NOS2, TTN, BAX, AKT1, CASP8, POR, SMPD1, MAPK14, CREB1

Gene list: Doxorubicin Induced Cardiotoxicity
